Organism: Aspergillus nidulans FGSC A4
Source: Gene Ontology annotations
Aspect: molecular function
Evidence codes: IEA electronic annotation; ISS sequence or structural similarity

Genes annotated directly (1):
- stcN: enables, IEA; ISS

GO term: versicolorin B synthase activity
Catalysis of the reaction: (2S-3S)-versiconal hemiacetal = versicolorin B + H2O.
Identifier: GO:0046572
Parent terms: is a hydro-lyase activity
